positive regulation of phenotypic switching
Homo sapiens, Gene Ontology annotations

Any process that activates or increases the frequency, rate or extent of phenotypic switching.

Identifier: GO:1900241
Synonyms: up regulation of phenotypic switching; up-regulation of phenotypic switching; upregulation of phenotypic switching
Parent terms: is a positive regulation of cellular process; is a regulation of phenotypic switching
Regulates: positively regulates phenotypic switching
Aspect: biological process
Evidence codes: IDA direct assay

Genes annotated directly (2):
- SOD2 (superoxide dismutase 2): involved in, IDA (occurs in smooth muscle cell of the pulmonary artery) PMID:27021683
- MIR140 (microRNA 140): involved in, IDA (occurs in smooth muscle cell of the pulmonary artery; part of cellular response to hypoxia) PMID:27021683
